# MTA2TR

Organism: Homo sapiens
Source: LncTarD

Positively regulated targets (1):
- MTA2 (metastasis associated 1 family member 2): Pancreatic cancer, cell migration(+);cell invasion(+);; PMID 31410216
